# mitotic recombination-dependent replication fork processing

Organism: Bos taurus
Source: Gene Ontology annotations
Aspect: biological process
Evidence codes: IEA electronic annotation

Replication fork processing that includes recombination between DNA near the arrested fork and homologous sequences. Proteins involved in homologous recombination are required for replication restart.

Genes annotated directly (2):
- BRCA2 (BRCA2 DNA repair associated): involved in, IEA
- RAD51 (RAD51 recombinase): involved in, IEA

Identifier: GO:1990426
Synonyms: homologous recombination-dependent replication fork processing; mitotic recombination involved in collapsed replication fork processing; mitotic recombination involved in recovery from replication fork arrest; mitotic recombination involved in recovery from replication fork stalling
Parent terms: is a replication fork processing; is a mitotic DNA replication maintenance of fidelity
